Disease: spinocerebellar ataxia 7
Species: Rattus norvegicus
Database: Alliance of Genome Resources disease annotations
Description: An autosomal dominant cerebellar ataxia that is characterized by ataxia, progressive vision loss, and failure to thrive, has material basis in mutation in the ATXN7 gene.
Identifier: DOID:0050958
Synonyms: ADCA, type II; autosomal dominant cerebellar ataxia, type II; olivopontocerebellar atrophy 3; olivopontocerebellar atrophy III; OPCA3; OPCA III
Parent terms: is a autosomal dominant cerebellar ataxia; is a olivopontocerebellar atrophy
Evidence codes: IEA electronic annotation

Associated genes (3):
- Atxn7l1 (ataxin 7-like 1): implicated via orthology, IEA based on SGF73 (Sce)
- Atxn7 (ataxin 7): implicated via orthology, IEA based on ATXN7 (Hsa), Atxn7 (Mmu), SGF73 (Sce)
- Atxn7l2 (ataxin 7-like 2): implicated via orthology, IEA based on SGF73 (Sce)
